Organism: Mus musculus
Source: Mouse Genome Informatics, Mammalian Phenotype annotations of single-gene genotypes

Genes whose perturbation gives this phenotype (12):
- Aprt (adenine phosphoribosyl transferase): Aprt<tm1Jat>/Aprt<tm1Jat> PMID:8643571
- Kctd1 (potassium channel tetramerisation domain containing 1): Kctd1<Mhdahst014>/Kctd1<+> PMID:28818080
- Mocs1 (molybdenum cofactor synthesis 1): Mocs1<tm1Jre>/Mocs1<tm1Jre> PMID:12471057
- Mocs2 (molybdenum cofactor synthesis 2): Mocs2<tm1(KOMP)Vlcg>/Mocs2<tm1(KOMP)Vlcg> PMID:27138983
- Oit3 (oncoprotein induced transcript 3): Oit3<tm1Zgh>/Oit3<tm1Zgh> PMID:22306318
- Scube3 (signal peptide, CUB domain, EGF-like 3): Scube3<m1Mhda>/Scube3<m1Mhda> PMID:27815347
- Slc12a1 (solute carrier family 12, member 1): Slc12a1<urehr3>/Slc12a1<urehr3> PMID:20219826
- Slc17a3 (solute carrier family 17 (sodium phosphate), member 3): Slc17a3<em1Araka>/Slc17a3<em1Araka> PMID:38641061
- Slc22a6 (solute carrier family 22 (organic anion transporter), member 6): Slc22a6<tm1Dgen>/Slc22a6<tm1Dgen> PMID:18270321
- Slc22a8 (solute carrier family 22 (organic anion transporter), member 8): Slc22a8<tm1Ngm>/Slc22a8<tm1Ngm> PMID:18270321
- Umod (uromodulin): Umod<Urehd1>/Umod<+> PMID:23748428; Umod<tm1.1Rvt>/Umod<+> PMID:28325753; Umod<tm1.1Rvt>/Umod<tm1.1Rvt> PMID:28325753
- Upk2 (uroplakin 2): Upk2<tm1Tsun>/Upk2<tm1Tsun> PMID:15611339

Phenotype: decreased urine uric acid level
abnormally low amount in the urine of the final oxidation product of purine catabolism in humans and primates, but which in rodents and most other mammals is normally is further oxidized by uricase to allantoin that is excreted in the urine
Identifier: MP:0011424
Synonyms: decreased urine urate level; hypouricosuria; hypouricuria
Parent terms: is a abnormal urine uric acid level
